Increased Hematopoietic Stem Cell Number MP:0004809
Mus musculus, Enrichr library MGI Mammalian Phenotype Level 4 2024

Set type: genes associated with a phenotype
Resource: http://www.informatics.jax.org/

Genes (39):
Ang, Arid1a, Arid4a, Asah1, Asxl1, Bloc1s2, Cbl, Cdk19, Cdk6, Cdkn1a, Cebpa, Elf4, Gfi1, Hoxa9, Ifng, Itga2b, Kmt2e, Kras, Man2a1, Matk, Mcm3, Myb, Npm1, Per2, Pfkm,
Pml, Pole4, Rbm15, Runx1, Scmh1, Spp1, Sipa1, Spi1, Tal1, Tcim, Tet2, THUMPD3-AS1, Trp53, Wbp1l
